calcitonin gene-related peptide receptor activity
Homo sapiens, Gene Ontology annotations

Combining with a calcitonin gene-related polypeptide (CGRP) to initiate a change in cell activity.

Identifier: GO:0001635
Synonyms: calcitonin gene-related polypeptide receptor activity; CGRP receptor
Parent terms: is a calcitonin family receptor activity
Aspect: molecular function
Evidence codes: IBA biological aspect of ancestor; IDA direct assay; IEA electronic annotation; IPI physical interaction; NAS non-traceable author statement

Genes annotated directly (4):
- CALCR (calcitonin receptor): enables, IPI with RAMP1 PMID:14722252; IDA (part of adenylate cyclase-activating G protein-coupled receptor signaling pathway; part of amylin receptor 1 signaling pathway; has input GNAS) PMID:38603770
- CALCRL (calcitonin receptor like receptor): enables, IPI with RAMP1 PMID:10882736; IDA (part of adenylate cyclase-activating G protein-coupled receptor signaling pathway; part of calcitonin gene-related peptide receptor signaling pathway; has input GNAS) PMID:33602864; IPI with RAMP1 PMID:9620797; IBA; 1 more
- CRCP (CGRP receptor component): enables, IEA
- RAMP1 (receptor activity modifying protein 1): enables, IPI with CALCRL PMID:10882736; IPI with CALCR PMID:14722252; IPI with CALCRL PMID:9620797

Complexes and other annotated entities (1):
- Adrenomedullin receptor AM1 complex: enables, NAS PMID:21649645
